Set: abnormal pancreatic beta cell mass
Species: Mus musculus (genes given as human orthologs)
Database: Harmonizome dataset MPO Gene-Phenotype Associations
Description: anomaly in the total physical bulk or volume of a pancreatic beta cell compared to the normal state (Mammalian Phenotype Ontology, MP_0009112)
Link: http://www.informatics.jax.org/searches/Phat.cgi?id=MP:0009112
Set type: phenotype
Association: gene-phenotype associations from phenotyping studies of knockout mice
Measurement: association by various assays depending on phenotype

Genes (33):
AGPAT2, ALX3, ATF4, BGLAP, CACNA1D, CADM1, CD38, COL5A3, DNAJC3, GCK, GDF11, GHR, HPRT1, ILDR2, INS, INSR, IRS2, LEP, LEPR, LIPE, MIR184, MIR375, MYD88, PAX2, PDX1,
PRLR, RPS6KB1, SCG5, SERTAD1, SLC8A1, SOX9, SPOP, TLR3
